Set: compound eye pigmentation (GO:0048072)
Species: Drosophila melanogaster
Database: FlyEnrichr library GO Biological Process 2018
Set type: genes annotated to a Gene Ontology biological process

Genes (13):
car, cn, dor, g, or, p, pn, Pu, Rab32, ry, Socs36E, v, w
